Organism: Rattus norvegicus
Source: Gene Ontology annotations
Aspect: biological process
Evidence codes: ISO sequence orthology

Genes annotated directly (5):
- Gpr3 (G protein-coupled receptor 3): involved in, ISO
- Nppc (natriuretic peptide C): acts upstream of or within, ISO
- Npr2 (natriuretic peptide receptor 2): acts upstream of or within, ISO
- Shb (SH2 domain containing adaptor protein B): acts upstream of or within, ISO
- Wee2 (WEE2 oocyte meiosis inhibiting kinase): involved in, ISO

Further genes annotated to more specific terms (5):
Ccnb1, Ccnb2, Fzr1, Grb14, Prkaca

GO term: negative regulation of oocyte maturation
Any process that stops, prevents or reduces the frequency, rate or extent of oocyte maturation.
Identifier: GO:1900194
Synonyms: down regulation of oocyte maturation; down-regulation of oocyte maturation; downregulation of oocyte maturation
Parent terms: is a regulation of oocyte maturation; is a negative regulation of cell maturation; is a negative regulation of reproductive process
Regulates: negatively regulates oocyte maturation
Child terms with annotated genes: negative regulation of meiotic cell cycle process involved in oocyte maturation (7)
